# UV-Sensitive Syndrome

Organism: Homo sapiens
Source: DisGeNET, all sources
Class: Disease or Syndrome

Score 0.3 or more (3):
UVSSA, ERCC6, ERCC8

Score below 0.1, mostly text-mined (12):
CSH1, CSH2, NR1H2, TP53, AFP, DHFR, ERCC2, ERCC3, ERCC5, HSPA9, NEFM, USP7

UMLS: C1833561
